achondroplasia
Mus musculus, Alliance of Genome Resources disease annotations

An osteochondrodysplasia that is characterized by short stature caused by rhizomelic shortening of the limbs, characteristic facies with frontal bossing and midface hypoplasia, exaggerated lumbar lordosis, limitation of elbow extension, genu varum, and trident hand and that has material basis in heterozygous mutation in the fibroblast growth factor receptor-3 gene (FGFR3) on chromosome 4p16.3. Achondroplasia results in dwarfism due to the abnormal ossification of cartilage in the long bone.

Identifier: DOID:4480
Synonyms: ACH; achondroplasias; achondroplastic physique; chondrodystrophia; osteosclerosis congenita; skeleton-skin-brain syndrome
Parent terms: is a osteochondrodysplasia; is a Dwarfism
Child terms with annotated genes: pseudoachondroplasia (1); achondrogenesis type IA (1); achondrogenesis type IB (1); achondrogenesis type II (1); SADDAN (1); thanatophoric dysplasia (3)
Evidence codes: IEA electronic annotation; TAS traceable author statement

Associated genes (6):
- Acan (aggrecan): implicated, TAS (Acan<cmd>); TAS (Acan<cmd>) PMID:632744
- Fgfr3 (fibroblast growth factor receptor 3): implicated, TAS (Fgfr3<tm1Cxd>) PMID:9887329; TAS (Fgfr3<tm1Llm>) PMID:23200862; TAS (Fgfr3<tm3.1Cxd>) PMID:10587515; 4 more | implicated via orthology, IEA based on FGFR3 (Hsa)
- Nppc (natriuretic peptide type C): implicated, TAS (Nppc<tm1Yog>) PMID:11259675; TAS (Nppc<lbab>) PMID:17439653
- Npr2 (natriuretic peptide receptor 2): implicated, TAS (Npr2<cn-2J>); TAS (Npr2<cn>); TAS (Npr2<cn-3J>)
- Pthlh (parathyroid hormone-like peptide): implicated, TAS (Pthlh<tm1Hmk>) PMID:8314082
- Spred2 (sprouty-related EVH1 domain containing 2): implicated, TAS (Spred2<Gt(XB228)Byg>) PMID:15946934

Shown not to apply (1):
- Fgfr3 : not implicated, TAS (Fgfr3<tm1Dor>) PMID:8630492

Further genes annotated to more specific terms (5):
- Col2a1 (collagen, type II, alpha 1)
- Comp (cartilage oligomeric matrix protein)
- Hspg2 (perlecan (heparan sulfate proteoglycan 2))
- Slc26a2 (solute carrier family 26 (sulfate transporter), member 2)
- Trip11 (thyroid hormone receptor interactor 11)
